Organism: Homo sapiens
Source: Enrichr library Reactome 2022
Set type: genes taking part in a curated pathway
Resource: https://reactome.org/download-data

Genes (9):
SERINC4, SERINC1, SERINC3, SRR, PSAT1, SERINC5, SERINC2, PSPH, PHGDH

Gene list: Serine Biosynthesis R-HSA-977347
